# Tead1 (TEA domain family member 1)

Organism: Mus musculus
Source: TransmiR v3, ChIP-seq

Level 1: binding at a predicted promoter (221):
mmu-let-7a-2, mmu-let-7g, mmu-let-7i, mmu-let-7k, mmu-mir-100, mmu-mir-101a, mmu-mir-101c, mmu-mir-103-1, mmu-mir-106b, mmu-mir-12178, mmu-mir-12180, mmu-mir-12181, mmu-mir-12182, mmu-mir-12184, mmu-mir-12185, mmu-mir-12188, mmu-mir-12189, mmu-mir-12190, mmu-mir-12191, mmu-mir-12192, mmu-mir-12194, mmu-mir-12195, mmu-mir-12196, mmu-mir-12197, mmu-mir-12198,
mmu-mir-12201, mmu-mir-12202, mmu-mir-12205, mmu-mir-12206, mmu-mir-122b, mmu-mir-125b-2, mmu-mir-126b, mmu-mir-1271, mmu-mir-137, mmu-mir-138-2, mmu-mir-140, mmu-mir-15a, mmu-mir-16-1, mmu-mir-182, mmu-mir-183, mmu-mir-187, mmu-mir-1898, mmu-mir-1900, mmu-mir-1903, mmu-mir-1905, mmu-mir-191, mmu-mir-1927, mmu-mir-1929, mmu-mir-1932, mmu-mir-1936,
mmu-mir-1941, mmu-mir-1942, mmu-mir-1945, mmu-mir-1946b, mmu-mir-1947, mmu-mir-1948, mmu-mir-1955, mmu-mir-1956, mmu-mir-1960, mmu-mir-1966, mmu-mir-196a-1, mmu-mir-1970b, mmu-mir-1970c, mmu-mir-203, mmu-mir-204, mmu-mir-205, mmu-mir-21c, mmu-mir-25, mmu-mir-2861, mmu-mir-29a, mmu-mir-29b-1, mmu-mir-3057, mmu-mir-3058, mmu-mir-3059, mmu-mir-3079,
mmu-mir-3083, mmu-mir-3083b, mmu-mir-3086, mmu-mir-3092, mmu-mir-3099, mmu-mir-30a, mmu-mir-30f, mmu-mir-3100, mmu-mir-3102, mmu-mir-3108, mmu-mir-32, mmu-mir-339, mmu-mir-342, mmu-mir-3473c, mmu-mir-3473f, mmu-mir-350, mmu-mir-378c, mmu-mir-3960, mmu-mir-3965, mmu-mir-3968, mmu-mir-3969, mmu-mir-425, mmu-mir-449a, mmu-mir-449b, mmu-mir-449c,
mmu-mir-467h, mmu-mir-483, mmu-mir-484, mmu-mir-486a, mmu-mir-489, mmu-mir-496b, mmu-mir-505, mmu-mir-5101, mmu-mir-5103, mmu-mir-5104b, mmu-mir-5112, mmu-mir-5118, mmu-mir-5119, mmu-mir-5127, mmu-mir-5134, mmu-mir-5135, mmu-mir-5136, mmu-mir-5615-1, mmu-mir-5620, mmu-mir-5621, mmu-mir-5623, mmu-mir-5624, mmu-mir-5627, mmu-mir-568, mmu-mir-592,
mmu-mir-6236, mmu-mir-6347, mmu-mir-6348, mmu-mir-6349, mmu-mir-6358, mmu-mir-6361, mmu-mir-6367, mmu-mir-6374, mmu-mir-6386, mmu-mir-6392, mmu-mir-6397, mmu-mir-6405, mmu-mir-6409, mmu-mir-6412, mmu-mir-6415, mmu-mir-6416, mmu-mir-6417, mmu-mir-653, mmu-mir-675, mmu-mir-680-3, mmu-mir-688, mmu-mir-6896, mmu-mir-6898, mmu-mir-6899, mmu-mir-6901,
mmu-mir-6907, mmu-mir-6911, mmu-mir-6917, mmu-mir-6918, mmu-mir-6924, mmu-mir-6926, mmu-mir-6927, mmu-mir-6928, mmu-mir-693, mmu-mir-6930, mmu-mir-6932, mmu-mir-6933, mmu-mir-695, mmu-mir-6950, mmu-mir-6965, mmu-mir-6969, mmu-mir-6977, mmu-mir-6978, mmu-mir-6989, mmu-mir-6995, mmu-mir-6999, mmu-mir-7000, mmu-mir-7004, mmu-mir-7005, mmu-mir-7010,
mmu-mir-7011, mmu-mir-7012, mmu-mir-7018, mmu-mir-7019, mmu-mir-7023, mmu-mir-7025, mmu-mir-7027, mmu-mir-704, mmu-mir-7049, mmu-mir-7055, mmu-mir-7057, mmu-mir-7060, mmu-mir-7070, mmu-mir-7073, mmu-mir-7076, mmu-mir-7085, mmu-mir-7089, mmu-mir-7090, mmu-mir-711, mmu-mir-7117, mmu-mir-713, mmu-mir-721, mmu-mir-7227, mmu-mir-7239, mmu-mir-7578,
mmu-mir-760, mmu-mir-7653, mmu-mir-7656, mmu-mir-7657, mmu-mir-7658, mmu-mir-7659, mmu-mir-7664, mmu-mir-7666, mmu-mir-7671, mmu-mir-7681, mmu-mir-7684, mmu-mir-8091, mmu-mir-8107, mmu-mir-8111, mmu-mir-8113, mmu-mir-8120, mmu-mir-93, mmu-mir-96, mmu-mir-9718, mmu-mir-9768, mmu-mir-9769

Level 2: binding at a promoter supported by high-throughput data (363):
mmu-let-7a-1, mmu-let-7d, mmu-let-7e, mmu-let-7f-1, mmu-mir-101b, mmu-mir-103-2, mmu-mir-107, mmu-mir-1188, mmu-mir-1191a, mmu-mir-1192, mmu-mir-1193, mmu-mir-1197, mmu-mir-1249, mmu-mir-125a, mmu-mir-125b-1, mmu-mir-127, mmu-mir-128-1, mmu-mir-1291, mmu-mir-1306, mmu-mir-130a, mmu-mir-134, mmu-mir-136, mmu-mir-139, mmu-mir-143, mmu-mir-145a,
mmu-mir-148a, mmu-mir-148b, mmu-mir-151, mmu-mir-154, mmu-mir-15b, mmu-mir-16-2, mmu-mir-181a-1, mmu-mir-181b-1, mmu-mir-1839, mmu-mir-1843b, mmu-mir-185, mmu-mir-186, mmu-mir-188, mmu-mir-1892, mmu-mir-1893, mmu-mir-1894, mmu-mir-1906-1, mmu-mir-190a, mmu-mir-1930, mmu-mir-1931, mmu-mir-1934, mmu-mir-1938, mmu-mir-193a, mmu-mir-1943, mmu-mir-1949,
mmu-mir-1950, mmu-mir-1951, mmu-mir-1957a, mmu-mir-1958, mmu-mir-1962, mmu-mir-1964, mmu-mir-1967, mmu-mir-1981, mmu-mir-1982, mmu-mir-199a-2, mmu-mir-199b, mmu-mir-1b, mmu-mir-200a, mmu-mir-200b, mmu-mir-207, mmu-mir-210, mmu-mir-2137, mmu-mir-2139, mmu-mir-214, mmu-mir-219b, mmu-mir-21a, mmu-mir-22, mmu-mir-221, mmu-mir-222, mmu-mir-23a,
mmu-mir-24-2, mmu-mir-26a-2, mmu-mir-26b, mmu-mir-27a, mmu-mir-28a, mmu-mir-299a, mmu-mir-29b-2, mmu-mir-29c, mmu-mir-300, mmu-mir-301a, mmu-mir-3062, mmu-mir-3064, mmu-mir-3066, mmu-mir-3068, mmu-mir-3069, mmu-mir-3070-1, mmu-mir-3070-2, mmu-mir-3072, mmu-mir-3077, mmu-mir-3082, mmu-mir-3084-1, mmu-mir-3084-2, mmu-mir-3088, mmu-mir-3091, mmu-mir-3094,
mmu-mir-3098, mmu-mir-30c-1, mmu-mir-30d, mmu-mir-30e, mmu-mir-31, mmu-mir-3101, mmu-mir-3103, mmu-mir-3109, mmu-mir-3154, mmu-mir-320, mmu-mir-323, mmu-mir-329, mmu-mir-33, mmu-mir-331, mmu-mir-335, mmu-mir-337, mmu-mir-340, mmu-mir-341, mmu-mir-343, mmu-mir-345, mmu-mir-3473d, mmu-mir-3473e, mmu-mir-3535, mmu-mir-3569, mmu-mir-3572,
mmu-mir-361, mmu-mir-3618, mmu-mir-362, mmu-mir-369, mmu-mir-370, mmu-mir-375, mmu-mir-376a, mmu-mir-376b, mmu-mir-376c, mmu-mir-377, mmu-mir-379, mmu-mir-380, mmu-mir-381, mmu-mir-382, mmu-mir-409, mmu-mir-410, mmu-mir-411, mmu-mir-412, mmu-mir-423, mmu-mir-429, mmu-mir-431, mmu-mir-432, mmu-mir-433, mmu-mir-434, mmu-mir-453,
mmu-mir-485, mmu-mir-487b, mmu-mir-491, mmu-mir-493, mmu-mir-494, mmu-mir-495, mmu-mir-496a, mmu-mir-500, mmu-mir-501, mmu-mir-5046, mmu-mir-5098, mmu-mir-5100, mmu-mir-5113, mmu-mir-5114, mmu-mir-5116, mmu-mir-5121, mmu-mir-5122, mmu-mir-5124a, mmu-mir-5125, mmu-mir-5131, mmu-mir-5133, mmu-mir-532, mmu-mir-539, mmu-mir-540, mmu-mir-541,
mmu-mir-543, mmu-mir-544, mmu-mir-546, mmu-mir-5616, mmu-mir-5618, mmu-mir-5619, mmu-mir-5622, mmu-mir-574, mmu-mir-6345, mmu-mir-6359, mmu-mir-6371, mmu-mir-6398, mmu-mir-6399, mmu-mir-6400, mmu-mir-6403, mmu-mir-6407, mmu-mir-6418, mmu-mir-6516, mmu-mir-654, mmu-mir-6541, mmu-mir-664, mmu-mir-665, mmu-mir-666, mmu-mir-667, mmu-mir-668,
mmu-mir-671, mmu-mir-673, mmu-mir-676, mmu-mir-6769b, mmu-mir-677, mmu-mir-678, mmu-mir-679, mmu-mir-686, mmu-mir-6897, mmu-mir-6900, mmu-mir-6902, mmu-mir-6903, mmu-mir-6904, mmu-mir-6905, mmu-mir-6908, mmu-mir-6909, mmu-mir-6910, mmu-mir-6912, mmu-mir-6913, mmu-mir-6916, mmu-mir-6919, mmu-mir-692-1, mmu-mir-6920, mmu-mir-6921, mmu-mir-6922,
mmu-mir-6925, mmu-mir-6929, mmu-mir-6934, mmu-mir-6935, mmu-mir-6937, mmu-mir-6938, mmu-mir-6940, mmu-mir-6943, mmu-mir-6945, mmu-mir-6946, mmu-mir-6947, mmu-mir-6948, mmu-mir-6949, mmu-mir-6951, mmu-mir-6954, mmu-mir-6955, mmu-mir-6956, mmu-mir-6958, mmu-mir-6959, mmu-mir-6960, mmu-mir-6963, mmu-mir-6964, mmu-mir-6966, mmu-mir-6967-1, mmu-mir-6967-2,
mmu-mir-6968, mmu-mir-6970, mmu-mir-6971, mmu-mir-6972, mmu-mir-6974, mmu-mir-6975, mmu-mir-6976, mmu-mir-6984, mmu-mir-6986, mmu-mir-6987, mmu-mir-6988, mmu-mir-6990, mmu-mir-6992, mmu-mir-6994, mmu-mir-6996, mmu-mir-6997, mmu-mir-6998, mmu-mir-7001, mmu-mir-7003, mmu-mir-7008, mmu-mir-7009, mmu-mir-7014, mmu-mir-7017, mmu-mir-702, mmu-mir-7021,
mmu-mir-7024, mmu-mir-7026, mmu-mir-7030, mmu-mir-7031, mmu-mir-7034, mmu-mir-7035, mmu-mir-7036a, mmu-mir-7036b, mmu-mir-7037, mmu-mir-7038, mmu-mir-7040, mmu-mir-7041, mmu-mir-7042, mmu-mir-7046, mmu-mir-7048, mmu-mir-7051, mmu-mir-7052, mmu-mir-7053, mmu-mir-7054, mmu-mir-706, mmu-mir-7061, mmu-mir-7064, mmu-mir-7067, mmu-mir-7068, mmu-mir-7069,
mmu-mir-707, mmu-mir-7071, mmu-mir-7074, mmu-mir-7075, mmu-mir-7077, mmu-mir-7078, mmu-mir-7079, mmu-mir-7081, mmu-mir-7082, mmu-mir-7084, mmu-mir-7088, mmu-mir-709, mmu-mir-7091, mmu-mir-7092, mmu-mir-7115, mmu-mir-7116, mmu-mir-719, mmu-mir-7219, mmu-mir-7225, mmu-mir-7236, mmu-mir-7237, mmu-mir-7238, mmu-mir-758, mmu-mir-761, mmu-mir-763,
mmu-mir-7646, mmu-mir-7647, mmu-mir-7650, mmu-mir-7652, mmu-mir-7654, mmu-mir-7655, mmu-mir-7661, mmu-mir-7663, mmu-mir-7665, mmu-mir-7667, mmu-mir-7668, mmu-mir-7669, mmu-mir-7670, mmu-mir-7672, mmu-mir-7674, mmu-mir-7678, mmu-mir-7679, mmu-mir-7682, mmu-mir-770, mmu-mir-7a-1, mmu-mir-802, mmu-mir-8092, mmu-mir-8093, mmu-mir-8094, mmu-mir-8097,
mmu-mir-8098, mmu-mir-8100, mmu-mir-8102, mmu-mir-8103, mmu-mir-8106, mmu-mir-8112, mmu-mir-8114, mmu-mir-8118, mmu-mir-872, mmu-mir-877, mmu-mir-882, mmu-mir-92b, mmu-mir-99b
